microRNA set: CDC16
Species: Homo sapiens
Database: miEAA, miRTarBase mature

microRNAs (1):
- hsa-miR-93-5p
